HeadandNeck_Jarvinen06_223genes
Homo sapiens, GeneSigDB

Supplementary Table 5. Statistically identified genes  whose expression was decreased due to copy number losses in the primary tumors.  * For genes without LocusLink ID  Agilent's Probe Name is provided

Tissue: Head and Neck Cancer
Study organism: Human
Platform: Agilent_Human1A
Source paper: PMID 16715129, SuppTable51

Genes (213):
ABI1 ACAP3 ACVR1 AGFG1 ALDH7A1 ALG5 ALPK2 ANKRD22 ANXA5 ASCC3 ASPH ATG12 ATP2C1 ATP5F1A BAIAP2 BIRC2 BIRC6 C1QC CAMLG CCL13 CCNI CD2AP CD40LG CDC50A CDK1
CDK7 CES1 CES5A CFL2 CHST7 CLIC2 CNN3 COL11A1 COMMD10 COMMD8 COX7A2 CPN2 CPTP CPVL CRY2 CXCL1 CYP51A1 DCTD DCUN1D5 DDX46 DECR1 DNAI4 DNAJC2 DPCD DSC3
EIF4E EPHA6 EPS15 ERGIC2 ESM1 ETV1 FEM1B FIP1L1 FOXJ3 FRZB GALNT2 GALNT5 GCA GEM GJD4 GK GLRX GNPNAT1 GRB10 GRK5 GRM3 GRP GRSF1 GSR GTSE1
HAUS8 HSD17B10 HSPA4L HTR2A HUS1 IL13RA1 IL15 INTS8 IQSEC1 ISOC1 KCNJ8 KDM1A KLHL5 KPNA5 L2HGDH LAMTOR5 LARP7 LIPF LMBR1 LMO7 LORICRIN LPAR1 LPCAT4 LRCH1 LRP2
LRP6 LRRC42 LRRTM4 LSM10 MAN2B2 MAPK1IP1L MBTPS2 MCUB MED27 MFSD8 MGP MMP1 MMP10 MMP3 MOCS1 MRPS6 MTIF3 MTMR1 MYF5 NAGA NDUFB1 NECAP2 NEK1 NIP7 NIT2
NPC2 NTRK3 NUP188 NUP50 OMG OSBPL3 PAM PCNA PDE4B PDE4D PDS5A PEBP1 PHC1 PHEX PIK3CA PKP4 PLEKHA3 PPEF1 PPFIBP1 PPM1A PRDX3 PRKCE PRPS2 PRTFDC1 PTPRD
PXK RAB23 RASSF2 RBM38 RBMS3 RECQL RGS5 RIBC1 RNGTT SCG5 SCN10A SDC2 SEC11C SEC24B SERINC1 SERPINE2 SESN1 SETDB2 SGIP1 SLC12A2 SLC25A30 SLC25A40 SLC32A1 SLC38A2 SLCO5A1
SLU7 SMOX SMR3B SNCA SORL1 SRSF11 STAU2 STX3 SZRD1 TAF9 TBC1D23 TGFBR1 THAP2 THG1L TLX1 TMEM123 TMEM230 TNFAIP8 TRA2A TRMT1L TSN TSPAN3 TTC39A TTN TXNDC9
UBE2E3 UCK1 UPP1 USP53 VAMP4 VSIG10 VSIG4 WDR44 ZBTB40 ZHX3 ZMYM5 ZNF415 ZNF449
